anterior hypodermis
Caenorhabditis elegans, WormBase anatomy annotations

cylindrical hypodermal syncytium in the head, including hyp1-hyp6

Identifier: WBbt:0005373
Parent terms: is a hypodermis
Child terms with annotated genes: hyp6 (660); hyp5 (654); hyp4 (536); hyp3 (498); hyp2 (927); hyp1 (480)
Further genes annotated only to more specific terms: 846

Genes expressed here (30):
- raga-1 (GTP-binding protein): WBPaper00036348
- daf-16 (Forkhead box protein O): WBPaper00053763
- qdpr-1 (Dihydropteridine reductase): WBPaper00044605
- gei-18 (GEX Interacting protein): WBPaper00005281
- nhr-79 (Nuclear hormone receptor family member nhr-79;Nuclear receptor domain-containing protein): partial, WBPaper00005281 | uncertain, WBPaper00005281
- ztf-6 (Zinc finger protein ztf-6): WBPaper00053268
- alg-1 (Protein argonaute-1): WBPaper00040911
- aqp-8 (Aquaporin-9): uncertain, WBPaper00041981
- pkc-3 (Protein kinase C-like 3): WBPaper00002989
- uba-1 (E1 ubiquitin-activating enzyme): WBPaper00038444
- nhr-23 (Nuclear hormone receptor family member nhr-23): WBPaper00060545
- F22B7.9 (uncharacterized protein): WBPaper00002318
- fkh-9 (Forkhead transcription factor fkh-9): WBPaper00042262
- nhr-41 (Nuclear Hormone Receptor family;Nuclear hormone receptor E75;Nuclear receptor): WBPaper00006412
- egl-44 (TEA domain-containing protein;Transcription enhancer factor-like protein egl-44): WBPaper00042262
- gmap-1 (GM2 Activator Protein family member): WBPaper00064675
- pcbd-1 (Putative pterin-4-alpha-carbinolamine dehydratase): WBPaper00046585
- str-31 (Seven TM Receptor): WBPaper00053510
- ptr-6 (SSD domain-containing protein): WBPaper00049182 | enriched, WBPaper00065841
- srw-108 (G_PROTEIN_RECEP_F1_2 domain-containing protein): WBPaper00053510
- itr-1 (Inositol 1,4,5-trisphosphate receptor itr-1): WBPaper00003693 | enriched, WBPaper00065841
- mcp-1 (GDP-D-glucose phosphorylase 1): WBPaper00038353
- vab-3 (Paired box protein 6 homolog): WBPaper00002236; WBPaper00042262 | enriched, WBPaper00065841
- sox-2 (HMG box domain-containing protein;Transcription factor sox-2): WBPaper00047042; WBPaper00048517
- klf-3 (Kruppel-like factor 3): enriched, WBPaper00065841 | uncertain, WBPaper00042262
- alg-2 (Protein argonaute-1): WBPaper00040911
- nsy-4 (Clc-like protein): WBPaper00028384 | enriched, WBPaper00065841
- fln-2 (Calponin-homology (CH) domain-containing protein;Filamin-A;ZM domain-containing protein): WBPaper00064078
- crh-2 (CREB homolog crh-2): uncertain, WBPaper00042262
- F37B4.10 (C2H2-type domain-containing protein): WBPaper00041419

Genes expressed here: enriched, WBPaper00065841 (616):
aagr-4, abch-1, abcx-1, abu-12, abu-13, AC3.5, acdh-1, acdh-6, acds-10, acn-1, acp-6, acp-7, acs-1, acs-17, adt-1, adt-2, adt-3, agmo-1, alh-3, amdh-1, arrd-23, B0034.1, B0222.5, B0361.9, B0365.9,
B0393.5, B0403.5, B0410.3, B0457.2, bed-3, best-1, best-14, best-17, best-21, best-24, best-8, bli-1, bli-2, bli-3, bli-6, brp-1, bus-24, bus-4, bus-5, C01A2.2, C01B10.11, C01C10.2, C02E7.6, C02E7.7, C02F12.5,
C02F4.4, C02F5.14, C03G6.17, C04F12.16, C05D9.9, C06E7.4, C06G1.1, C07A9.12, C08B6.10, C08E8.10, C08H9.15, C09F5.1, C11E4.7, C11H1.9, C14B9.3, C15C6.1, C15F1.1, C16B8.3, C17G10.6, C18D11.1, C18D11.6, C23H4.8, C25E10.12, C26B9.3, C26F1.1,
C27A7.5, C27B7.9, C29G2.6, C30F12.5, C30H6.5, C31C9.7, C32D5.12, C34C12.7, C34D1.4, C34F11.8, C35A5.11, C37A5.3, C39B5.5, C39E9.7, C39E9.8, C48E7.1, C49H3.16, C50A2.3, C50F4.8, C52G5.2, C54E10.11, C55A6.12, cdh-3, cdh-9, ceeh-1,
ceh-32, ceh-6, cest-24, cest-4, che-14, cka-1, clec-1, clec-146, clec-180, clec-245, clec-246, cnc-1, cnc-10, cnc-3, cnc-8, cnp-3, col-10, col-104, col-107, col-109, col-110, col-111, col-113, col-115, col-117,
col-118, col-12, col-120, col-125, col-13, col-130, col-133, col-138, col-14, col-141, col-142, col-144, col-145, col-150, col-154, col-155, col-156, col-157, col-161, col-162, col-166, col-167, col-168, col-169, col-17,
col-170, col-173, col-175, col-176, col-180, col-182, col-3, col-34, col-38, col-41, col-48, col-49, col-58, col-60, col-63, col-65, col-69, col-71, col-73, col-77, col-79, col-88, col-90, col-91, col-96,
col-97, cpg-22, cpg-7, cpn-2, cpt-6, crim-1, ctg-1, ctl-2, cut-2, cut-4, cutl-12, cutl-16, cutl-20, cutl-3, cyp-13A2, cyp-14A1, cyp-25A3, cyp-29A2, cyp-34A5, cyp-34A9, cyp-42A1, cysl-3, D2023.1, D2030.12, daf-6,
dbd-13, dbd-15, dbd-17, dbd-18, dbd-19, dbd-3, dbd-5, dbd-8, dcar-1, ddo-1, ddo-3, del-6, dex-1, dhs-31, dhs-5, dpf-6, dpy-13, dpy-31, dpy-4, dpy-5, dpy-6, E01G4.6, E04A4.3, E04F6.6, E04F6.8,
egl-20, egl-5, epic-1, epic-2, epic-3, F01D5.6, F01G10.10, F01G10.9, F08F3.4, F10D11.6, F13B6.1, F13D11.4, F13D12.3, F14F9.8, F15B9.11, F15B9.8, F15E6.3, F17A9.5, F17H10.2, F21A3.3, F21G4.1, F23B12.4, F26F12.5, F28H7.8, F31F7.1,
F32D1.11, F32D8.7, F33A8.7, F33D11.16, F33D4.6, F35C11.6, F35H8.2, F36G9.7, F36H9.5, F37C4.6, F41C3.11, F41D9.2, F41F3.3, F42A8.1, F43G6.4, F44A2.3, F44E2.4, F44F4.3, F45D3.4, F45E4.5, F46C3.6, F46C5.10, F46C8.8, F47B10.5, F47E1.2,
F48C1.8, F48C5.2, F48D6.4, F53A9.6, F53A9.7, F53A9.8, F53B3.5, F53B3.6, F53F1.4, F53H4.3, F54C1.1, F55A12.6, F55B11.4, F55C9.3, F55H12.4, F56A4.3, F56D3.1, F58A3.3, F58E6.13, F59B10.5, F59C6.16, F59E11.5, F59E11.6, F59E11.7, far-3,
far-4, far-7, fasn-1, fbn-1, fbxb-80, fbxl-5, fcmt-1, fipr-13, fipr-22, fipr-23, fkb-4, fkb-7, glam-3, glam-5, gmap-2, gmap-3, gpx-5, gpx-6, grd-1, grd-6, grdn-1, grl-15, grl-16, grl-4, grl-5,
grl-7, gst-1, gst-12, gst-2, gst-20, gst-3, gst-30, gst-34, gst-35, gst-41, gtnt-16, H03E18.1, H10E21.4, H13N06.2, H14N18.4, H23N18.5, H41C03.1, H42K12.3, haly-1, ham-1, hhat-1, his-3, his-4, hog-1, hsp-43,
ifa-1, ifb-1, igcm-3, ins-20, ins-33, inx-12, inx-13, inx-5, irld-6, K01A2.5, K01D12.9, K02C4.2, K02E11.10, K03H9.3, K07E3.4, K09H11.4, K09H9.5, K09H9.8, K10D3.8, K11G9.5, kin-15, lact-1, lact-2, lact-8, lec-6,
lec-8, let-805, lgc-21, lgc-22, lgc-43, lgc-44, lgc-45, lin-11, lin-44, lin-46, lips-10, lips-3, lips-7, lips-9, lmd-4, lon-1, lon-3, lon-8, lpr-7, lrp-1, M03F4.6, M60.4, M7.12, mab-3, mab-7,
magu-4, mboa-1, mlt-10, mlt-11, mlt-3, mlt-8, mlt-9, mltn-8, mua-3, mua-6, mup-4, nas-30, nas-33, nas-37, nas-38, nas-9, ncx-1, ndg-4, nhr-147, nhr-44, nipi-4, nlp-25, nlp-27, nlp-28, nlp-29,
nlp-30, nlp-34, noah-1, nrf-6, nspg-1, nssp-88, nstp-2, oac-29, oac-46, pah-1, pana-1, pat-12, pept-2, pept-3, pgp-10, phg-1, phy-2, pmp-2, pqn-37, ptc-3, ptr-1, ptr-11, ptr-14, ptr-16, ptr-18,
ptr-22, ptr-23, ptr-3, ptr-4, ptr-8, pugs-11, pugs-8, qua-1, R02E4.3, R03A10.5, R05D3.9, R07E3.6, R07E5.4, R09B5.11, R102.11, R12E2.14, R12E2.15, R12E2.7, R148.5, R74.2, ram-2, rap-3, rhy-1, rol-1, rol-6,
rol-8, scav-2, sdz-33, skpo-3, slc-17.9, slc-36.5, sma-1, snf-3, spig-13, spig-16, spig-17, spin-1, spp-13, sptf-1, sqt-1, sqt-2, sqt-3, srlf-1, sta-2, str-146, str-87, subs-4, sul-3, sups-1, suro-1,
swt-5, sym-1, T01B7.13, T01D3.3, T02C1.1, T03F6.4, T03F7.7, T04C12.33, T04C12.7, T04F8.8, T06A4.3, T06D8.10, T06G6.6, T08B1.4, T10H9.8, T13C5.7, T14A8.2, T16G1.2, T17H7.7, T19A5.3, T19C3.2, T19E7.6, T21C9.9, T22D1.17, T23E7.6,
T24C2.5, T25B9.1, T25G12.11, T25G12.3, T27A3.8, T28H10.2, tag-297, tba-9, tep-1, ttm-1, ttr-20, ttr-30, twk-1, twk-22, twk-47, txdc-12.1, tyr-1, tyr-5, tyr-6, ugt-11, ugt-12, ugt-13, ugt-21, ugt-25, ugt-40,
ugt-41, ugt-49, ugt-8, unc-132, uroc-1, vab-23, vap-2, W02F12.8, W03F9.11, W03F9.4, W06A11.1, W08A12.2, W10C8.5, wrt-2, wrt-4, wrt-6, wrt-9, Y102A11A.5, Y105C5A.8, Y105C5B.5, Y106G6E.1, Y106G6E.3, Y113G7A.16, Y15E3A.4, Y18H1A.9,
Y22D7AL.6, Y37A1A.3, Y38F1A.8, Y39C12A.2, Y43C5A.3, Y46G5A.29, Y46H3A.4, Y47D7A.11, Y47D7A.13, Y47D7A.15, Y47D7A.9, Y48G1BR.1, Y48G8AL.12, Y48G8AL.16, Y4C6B.2, Y53F4B.27, Y55B1BL.1, Y57G11A.4, Y57G11C.31, Y58A7A.2, Y59E9AL.4, Y70G10A.3, Y71F9B.13, Y71G12B.25, Y73B6BL.44,
Y7A9A.79, ZC443.1, ZC513.7, zig-3, zip-12, zipt-2.2, ZK1025.3, ZK154.1, ZK180.5, ZK180.6, ZK353.2, ZK669.3, ZK795.6, ZK829.1, ZK84.1, ZK930.2
